microRNA set: cellular response to BMP stimulus
Species: Mus musculus
Database: miEAA, miRPathDB GO Biological process mature

microRNAs (8):
- mmu-miR-125b-2-3p
- mmu-miR-133a-3p
- mmu-miR-133b-3p
- mmu-miR-148a-3p
- mmu-miR-148b-3p
- mmu-miR-152-3p
- mmu-miR-1960
- mmu-miR-201-5p
